lipid modification (GO:0030258)
Drosophila melanogaster, FlyEnrichr library GO Biological Process 2018

Set type: genes annotated to a Gene Ontology biological process

Genes (14):
- CG11425 (uncharacterized protein)
- CG11426 (uncharacterized protein)
- CG11437 (uncharacterized protein)
- CG11438 (uncharacterized protein)
- CG12746 (uncharacterized protein)
- frj (farjavit)
- laza (lazaro)
- LPCAT (Lysophosphatidylcholine acyltransferase)
- Mulk (Multi-substrate lipid kinase)
- nes (nessy)
- oys (oysgedart)
- rdgA (retinal degeneration A)
- wun (wunen)
- wun2 (wunen-2)
